Organism: Sus scrofa
Source: Gene Ontology annotations
Aspect: biological process
Evidence codes: IEA electronic annotation

Genes annotated directly (2):
- ZC3H4 (zinc finger CCCH-type containing 4): involved in, IEA
- WDR82 (WD repeat domain 82): involved in, IEA

GO term: negative regulation of lncRNA transcription
Any process that decreases the frequency, rate or extent of the synthesis of a lncRNA.
Identifier: GO:0140744
Parent terms: is a negative regulation of DNA-templated transcription; is a regulation of lncRNA transcription
Regulates: negatively regulates lncRNA transcription
